Gene set: small nucleolar ribonucleoprotein complex (GO:0005732)
Species: Caenorhabditis elegans
Database: WormEnrichr library Coexpression Predicted GO Cellular Component 2018
Set type: genes predicted for the term from their co-expression with genes already linked to it

Genes (141):
adbp-1 apc-11 arv-1 asg-1 B0336.13 baf-1 bir-1 blos-1 blos-4 bud-31 C18A3.3 C27H6.8 C43E11.9 cdc-73 chaf-1 cir-1 cks-1 copz-1 coq-4 cox-4 cox-5A cox-5B cox-7C cpf-2 crn-1
csc-1 csn-5 cup-2 cyn-11 dib-1 dnj-30 dpy-30 dss-1 dyrb-1 eif-6 elb-1 elof-1 eme-1 emg-1 F29A7.6 F37F2.2 F45H10.2 F53E10.6 F54E7.9 frg-1 glb-26 gna-1 hel-1 his-72 hmg-1.1
hpl-2 hpo-18 hrpa-1 hsb-1 htz-1 ife-2 kbp-2 kbp-4 kin-10 knl-3 lido-13 lido-9 lin-37 lmp-1 lsm-1 lsm-3 lsm-4 lsm-5 mdt-10 mdt-18 memb-1 mis-12 moag-4 mog-2 mog-3
mrg-1 mrps-16 mrps-28 mxl-2 ned-8 nuaf-6 orc-2 phip-1 pmlr-1 pola-1 prp-40 psf-2 rbx-1 rer-1 rnp-2 rnp-3 rnp-7 rpb-10 rpb-11 rpb-12 rpb-6 rpb-7 rpb-8 rsp-2 rsp-4
rsp-6 rsp-8 sftb-6 smo-1 smu-2 snfc-5 snr-1 snr-2 snr-3 snr-4 snr-5 snr-6 snr-7 snrp-3 snu-13 spcs-2 T01C3.2 tac-1 taf-10 taf-13 tass-1 tipn-1 tomm-20 top-1 trx-2
uaf-2 ubc-16 ubl-5 ufm-1 ung-1 vhl-1 vps-2 W04C9.2 W09G3.8 wdr-46 Y39G8B.2 Y48A6B.3 Y54E10A.10 Y57E12AL.6 ZK512.4 ZK856.11
